Compound: tucidinostat
Species: Homo sapiens
Database: Probes & Drugs

Targets (13):
- HDAC1 (histone deacetylase 1): modulator; biochemical pActivity 6.89; cellular pActivity 6.86
- HDAC10 (histone deacetylase 10): biochemical pActivity 7.0
- HDAC11 (histone deacetylase 11): biochemical pActivity 6.37
- HDAC2 (histone deacetylase 2): biochemical pActivity 6.73
- HDAC3 (histone deacetylase 3): biochemical pActivity 6.79
- HDAC4 (histone deacetylase 4): biochemical pActivity 6.78; cellular pActivity 5.14
- HDAC5 (histone deacetylase 5): biochemical pActivity 6.78; cellular pActivity 5.14
- HDAC6 (histone deacetylase 6): biochemical pActivity 6.78; cellular pActivity 5.14
- HDAC7 (histone deacetylase 7): biochemical pActivity 6.78; cellular pActivity 5.14
- HDAC8 (histone deacetylase 8): biochemical pActivity 6.13
- HDAC9 (histone deacetylase 9): biochemical pActivity 6.78; cellular pActivity 5.14
- NAMPT (nicotinamide phosphoribosyltransferase): biochemical pActivity 5.68
- NCOR2 (nuclear receptor corepressor 2): biochemical pActivity 6.48
